Organism: Homo sapiens
Source: miEAA, miRTarBase mature

microRNAs (1):
hsa-miR-92a-3p

microRNA set: MCCD1
